# orthogonal

Organism: Homo sapiens
Source: Harmonizome dataset GeneRIF Biological Term Annotations
Set type: biological term
Association: gene-biological term associations from literature-supported statements describing functions of genes
Measurement: association by literature curation

Genes (14):
- ADORA2A (adenosine A2a receptor)
- TP53 (tumor protein p53)
- CXCL12 (C-X-C motif chemokine ligand 12)
- ADORA1 (adenosine A1 receptor)
- MYC (MYC proto-oncogene, bHLH transcription factor)
- PRPF4 (pre-mRNA splicing tri-snRNP complex factor PRPF4)
- CXCR4 (C-X-C motif chemokine receptor 4)
- ITGB3 (integrin subunit beta 3)
- FABP7 (fatty acid binding protein 7)
- COMT (catechol-O-methyltransferase)
- ITGA2B (integrin subunit alpha 2b)
- AQP4 (aquaporin 4)
- PRCP (prolylcarboxypeptidase)
- PDGFRB (platelet derived growth factor receptor beta)
